# miR-665-3p

Organism: Mus musculus
Source: TargetScan Mouse
Method: predicted from conserved seed matches in 3' UTRs; 8mer sites are usually the strongest, then 7mer-m8 and 7mer-A1

Predicted targets whose best site is 7mer-1a (54):
- Alx4 (aristaless-like homeobox 4)
- Arhgap21 (Rho GTPase activating protein 21)
- Arpc4 (actin related protein 2/3 complex, subunit 4)
- BC005537 (cDNA sequence BC005537)
- C2cd2l (C2 calcium-dependent domain containing 2-like)
- Calb1 (calbindin 1)
- Cdk17 (cyclin dependent kinase 17)
- Churc1 (churchill domain containing 1)
- Cilp (cartilage intermediate layer protein, nucleotide pyrophosphohydrolase)
- Cyp2d37-ps (cytochrome P450, family 2, subfamily d, polypeptide 37, pseudogene)
- Eif4enif1 (eukaryotic translation initiation factor 4E nuclear import factor 1)
- Eln (elastin)
- Gm15821 (predicted gene 15821)
- Grin2b (glutamate receptor, ionotropic, NMDA2B (epsilon 2))
- H13 (histocompatibility 13)
- Hao1 (hydroxyacid oxidase 1, liver)
- Hjurp (Holliday junction recognition protein)
- Hmgb1 (high mobility group box 1)
- Il1rapl1 (interleukin 1 receptor accessory protein-like 1)
- Katnb1 (katanin p80 (WD40-containing) subunit B 1)
- Lgi3 (leucine-rich repeat LGI family, member 3)
- Macir (macrophage immunometabolism regulator)
- Mapk4 (mitogen-activated protein kinase 4)
- Mrpl17 (mitochondrial ribosomal protein L17)
- Myt1 (myelin transcription factor 1)
- Nfatc4 (nuclear factor of activated T cells, cytoplasmic, calcineurin dependent 4)
- Nipal4 (NIPA-like domain containing 4)
- Ntf5 (neurotrophin 5)
- Pafah1b2 (platelet-activating factor acetylhydrolase, isoform 1b, subunit 2)
- Phc2 (polyhomeotic 2)
- Pole (polymerase (DNA directed), epsilon)
- Ppp4r3b (protein phosphatase 4 regulatory subunit 3B)
- Prickle2 (prickle planar cell polarity protein 2)
- Prr15l (proline rich 15-like)
- Rassf5 (Ras association (RalGDS/AF-6) domain family member 5)
- Rps6ka3 (ribosomal protein S6 kinase A3)
- Sertad1 (SERTA domain containing 1)
- Sf1 (splicing factor 1)
- Slc61a1 (solute carrier family 61 member 1)
- Smyd3 (SET and MYND domain containing 3)
- Sox17 (SRY (sex determining region Y)-box 17)
- Srpk1 (serine/arginine-rich protein specific kinase 1)
- Ss18 (SS18, subunit of BAF chromatin remodeling complex)
- Tbc1d15 (TBC1 domain family, member 15)
- Tgfb3 (transforming growth factor, beta 3)
- Timp2 (tissue inhibitor of metalloproteinase 2)
- Trim17 (tripartite motif-containing 17)
- Trim56 (tripartite motif-containing 56)
- Tvp23a (trans-golgi network vesicle protein 23A)
- Ube2q1 (ubiquitin-conjugating enzyme E2Q family member 1)
- Zbed6 (zinc finger, BED type containing 6)
- Zcchc24 (zinc finger, CCHC domain containing 24)
- Zfp644 (zinc finger protein 644)
- Zfp652 (zinc finger protein 652)

Predicted targets whose best site is 7mer-m8 (153):
Abhd4, Abtb2, Adgrl1, Agap2, Akt3, Arc, Arf4, Arfgef3, Arhgap1, Arl10, Asb10, Asb11, Atg4b, Atp8b2, Atxn1l, Bcl7b, Cacnb3, Capn5, Carhsp1, Ccdc171, Cd34, Cebpb, Cfap73, Chtf8, Cnppd1,
Cops7b, Crat, Csnk1g1, Dedd, Diaph1, Dlg4, Dlk1, Dnmt3a, Dock3, Dpp6, Efnb1, Eme2, Ermap, Esrrg, Ext1, Fbxl19, Fhip1b, Flrt1, Foxm1, Foxp3, Fxyd7, Fzd5, Gda, Gins2, Glp1r,
Gprasp3, Hp1bp3, Hs3st1, Impdh1, Kat6a, Kazn, Kcnj4, Kcnn3, Kdm5c, Lingo1, Llgl2, Luzp1, Mafg, Manbal, Mef2a, Mef2d, Mief1, Mlec, Mlst8, Mmp24, Morc2a, Morc4, Msantd3, Mtcl2, Mtmr4,
Mturn, Nectin4, Ngf, Nkx1-2, Nlgn3, Nme1-nme2, Nme2, Npcd, Nptxr, Nrgn, Nt5c1a, Oas1b, Pacs1, Pak4, Pcdh1, Pcsk5, Pdgfrb, Phf13, Pigv, Plscr3, Pm20d1, Pou2f3, Ppp1r9a, Preb, Prr14l,
Prrg3, Psmd11, Rap1gds1, Rarb, Rgmb, Rhog, Rnf186, Rpp14, Sbk1, Senp5, Septin3, Sgf29, Slc17a7, Slc29a1, Slc8a3, Slc9a1, Smc3, Smug1, Snx11, Snx16, Snx21, Snx33, Spidr, Srrm4, Stat3,
Suds3, Sv2a, Syn3, Syne3, Taf5l, Tafa3, Tbc1d10b, Tent4b, Tet3, Tgfbr1, Tm9sf4, Tmem115, Tmem212, Tmem230, Tnxb, Tom1l1, Traf4, Trim66, Trmt61a, Trp53i11, Trpv4, Tspan1, Tspan11, Wdr45b, Xpo7,
Zc3h10, Zcchc2, Zfp276

Predicted targets whose best site is 8mer (172):
Lsp1 Cacng8 Vsir Onecut2 Pcdh12 Aak1 Pdk3 Ankrd13c Fam131a Trim8 Ttyh3 Gfi1b Megf9 Abcc3 Scube3 Pomt2 Ppp1r9b Gsx2 Acot11 Shc3 Nnat Scn4b Ppp2r2a Sdhaf3 Nhsl2
Zfp746 Cd101 Prdm15 Micall1 Rab37 Casz1 Chkb Bbc3 Adam15 Plekhm3 Pla2g2f Oprd1 Mcrs1 Jph4 Nr4a3 Prdm11 Slc25a45 Cyth3 Ap1g1 Nrg2 Ldlrap1 Tafa1 Pkdcc Homer2 Cyb561d1
Cpxm2 Cfap44 Eif4ebp2 Qsox1 Sstr3 Sv2c Slc7a6 Txnl1 Stk35 Tenm3 Plagl2 Syt13 Dhx8 Hoxb5 Uqcc1 Asb13 Rnf135 Slc6a2 Fhip2b Upk1b Slc6a7 Krt75 Shisa4 Tmem86a Rimkla
Adra1d Il1r1 Mtus1 Gabrg3 Abi3 Fnbp1l Kif21b Dcbld1 Asb18 Zfp609 Amot Ncaph2 Zfp36 Rnf20 Socs7 Ncf2 Fgf9 Prss8 Stat2 Srf Dnajc30 Chst2 Phf8 Pkib Atic
Slc36a2 Sumo1 Coro2b Crim1 Ihh Nlk Med20 Smad7 Bcam Syt2 Dlx3 Vdr Ano5 Sh2d4b Gdap1l1 Gramd4 Atp8a2 Fndc5 Rhbdf2 Nova2 Arhgef17 Trpv1 Prx Bhlha15 Thoc2
Lurap1 Zfp518b Rims4 Nipbl Ppp1r3b Pole3 Smc1a Cacna1e Pdp2 Mettl25b Pla2g2d Bok Chd5 Slc23a2 Stx1b Emc8 Naa40 Pax9 Loxl1 Srcin1 Eno2 Cdk5r1 Dusp4 Cnr2 Cdc42se1
Rab11fip3 Jph1 Nsun6 Usp49 Bmp10 Arel1 Grik3 Nr3c2 Adam23 Syn1 Sqor Acp7 Mmp15 Kdr Mpl Rbms2 Slitrk2 Pou2f1 Aplp2 Mast2 Rfxank Urad
